Kinase: PRKCI (protein kinase C iota)
Organism: Homo sapiens
Source: KEA3, prePPI library
Content: binding partners predicted by PrePPI

Interacting proteins (1403):
A4GALT, AAK1, ABI1, ABI2, ABL1, ABL2, ACAP1, ACAP2, ACSL4, ACTN1, ACTN2, ACTN3, ACTN4, ACTR3, ACVR1, ACVR1B, ACVR1C, ACVR2A, ACVRL1, ADAM10, ADAM9, ADAP1, ADIPOQ, ADIPOR1, ADIPOR2,
ADNP, ADRB2, AGAP1, AGO2, AGRN, AJUBA, AKAP1, AKT1, AKT2, AKT3, AKTIP, ALK, ALMS1, ALS2, AMHR2, AMOT, ANAPC4, ANK1, ANK3, ANKFY1, ANKIB1, ANKMY2, ANKRA2, ANKRD10, ANKRD12,
ANKRD13A, ANKRD13C, ANKRD17, ANKRD27, ANKRD28, ANKRD34A, ANKRD49, ANKRD50, ANKRD6, ANKS1A, ANXA1, ANXA2, AP1G1, AP1S1, AP2A1, AP2B1, AP2S1, AP3B2, APC, API5, APP, APPBP2, APPL1, AR, ARAF,
ARCN1, ARF1, ARF6, ARFGAP1, ARFIP1, ARHGAP17, ARHGAP26, ARHGAP6, ARHGEF11, ARHGEF18, ARL1, ARL6IP1, ARPC1A, ARPC1B, ARPP19, ARRB1, ARRB2, ASB1, ASB3, ASB7, ASB8, ATF1, ATG16L1, ATG3, ATG4C,
ATG5, ATL2, ATL3, ATM, ATP1B1, ATP2C1, ATR, ATXN3, AURKA, AURKB, AURKC, BAD, BAG3, BAG4, BAG5, BAIAP2, BARD1, BBS4, BCAP31, BCAR1, BCAS3, BCL2, BCL2L1, BCL3, BCOR,
BDNF, BIRC6, BLOC1S2, BLOC1S4, BLOC1S6, BLZF1, BMPR1A, BMPR1B, BMPR2, BMS1, BMX, BRAF, BRCA1, BRCA2, BRSK1, BRSK2, BRWD1, BTK, BTRC, BUB1, BUB1B, C1QTNF2, CAB39, CABP4, CACNB1,
CALR, CALU, CALY, CAMK1, CAMK1D, CAMK2A, CAMK2D, CAMK2G, CAMKK1, CAMKK2, CAMKV, CAMP, CAMSAP3, CAND1, CANX, CAP1, CAP2, CAPN10, CAPZA1, CAPZA2, CASK, CASP2, CASP3, CASP6, CASP8,
CAV1, CAV3, CBL, CBLL1, CCL4, CCNA1, CCNA2, CCNB1, CCND1, CCND2, CCND3, CCNE1, CCNF, CCNG1, CCNG2, CCNT1, CCNY, CCNYL1, CD2AP, CD38, CD3G, CD9, CDC20, CDC37, CDC42,
CDC42BPA, CDC42BPB, CDC42BPG, CDC7, CDH1, CDK1, CDK10, CDK11A, CDK11B, CDK12, CDK13, CDK14, CDK16, CDK17, CDK18, CDK2, CDK3, CDK4, CDK5, CDK5R1, CDK6, CDK7, CDK8, CDK9, CDKL1,
CDKL2, CDKL3, CDKL4, CDKN2A, CDKN2B, CDKN2D, CELF1, CELSR1, CELSR2, CENPA, CEP120, CEP135, CEP290, CETN2, CFL1, CFTR, CHD7, CHEK1, CHEK2, CHM, CHUK, CILK1, CIT, CITED1, CKAP5,
CKS1B, CKS2, CLASP1, CLASP2, CLIC4, CLINT1, CLK1, CLK2, CLK4, CLTA, CLTC, CLTCL1, COBL, COG2, COG3, COG7, COL5A1, COL5A2, COPA, COPB1, COPB2, COPE, COPG1, COPS6, COPZ1,
CORO1C, CRB1, CREB1, CRK, CRKL, CRX, CSE1L, CSK, CSNK1A1, CSNK1A1L, CSNK1D, CSNK1E, CSNK1G1, CSNK1G2, CSNK1G3, CSNK2A1, CSNK2A2, CSNK2A3, CSTF1, CTNNA1, CTNNB1, CTR9, CUL1, CUL2, CUL3,
CUL4A, CUL5, CXADR, CYLD, DAG1, DAPK1, DAPK2, DAPK3, DBN1, DCAF13, DCLK1, DCLK2, DCLK3, DDOST, DDR2, DDX3X, DDX42, DFFA, DGCR8, DHX9, DIAPH1, DICER1, DLG1, DMPK, DNAJA1,
DNAJA3, DOCK1, DOCK2, DOCK7, DSG1, DSP, DTL, DUSP1, DYNC1I2, DYNLT1, DYRK1A, DYRK1B, DYRK2, DYRK3, DYRK4, ECT2, EEA1, EED, EFCAB7, EGFR, EHMT1, EIF2AK1, EIF2AK2, EIF2AK3, EIF2AK4,
EIF2B4, EIF2B5, EIF2S1, EIF4A3, EIF4EBP1, EIF4EBP2, EIF4ENIF1, ELAVL1, ELP2, EML4, ENPP1, EP300, EPB41, EPB41L1, EPB41L2, EPB41L5, EPHA1, EPHA3, EPHA4, EPHA7, EPHB1, EPHB2, EPHB3, EPN1, EPN3,
EPO, EPS15, ERBB2, ERBB3, ERBB4, ERBIN, ERN1, ERN2, ESPN, ESR1, ESYT2, EXOC4, EXOC5, EZR, FABP4, FAF1, FAF2, FARP2, FASLG, FBXO5, FBXW11, FBXW2, FBXW7, FEM1A, FEM1B,
FEM1C, FER, FERMT1, FGF19, FGF21, FGFR1, FGFR2, FGFR3, FKBP1A, FKBP4, FLNA, FLNB, FN1, FNBP1, FNBP1L, FNTA, FOS, FOXF1, FOXJ1, FOXO1, FOXO4, FRK, FRMPD2, FRMPD4, FRS2,
FRS3, FYN, FZR1, G2E3, G3BP2, GAB1, GAB2, GABARAP, GABARAPL1, GABARAPL2, GABPB1, GABPB2, GAK, GAPDH, GAPVD1, GBF1, GGA2, GHR, GIN1, GIP, GJA1, GJA5, GJC1, GJD3, GLI1,
GLI3, GLO1, GLS, GNA11, GNA12, GNA13, GNAI2, GNAI3, GNAO1, GNAQ, GNAS, GNAT1, GNAT2, GNAT3, GNB1, GNB2, GNB3, GNB4, GNGT1, GNPAT, GOLGA4, GOLGA5, GOPC, GOSR1, GOSR2,
GPAM, GPANK1, GPSM2, GRB10, GRB14, GRB2, GRK1, GRK2, GRK3, GRK4, GRK5, GRK6, GRK7, GRPEL2, GRSF1, GSK3A, GSK3B, GTF2B, GUCY2D, HACE1, HCK, HDAC1, HDAC2, HDAC4, HDAC6,
HDAC7, HECTD1, HERC2, HERPUD1, HERPUD2, HGS, HIP1, HIPK1, HIPK2, HIPK3, HIPK4, HMGB1, HMGXB4, HNF4A, HNRNPA1, HNRNPA2B1, HNRNPA3, HNRNPC, HNRNPD, HNRNPF, HNRNPH1, HNRNPH2, HNRNPM, HNRNPR, HRAS,
HSP90AA1, HSP90AB1, HSP90B1, HSPA4, HSPA5, HSPA8, HSPH1, IBTK, ICMT, IGBP1, IGF1R, IHH, IKBKB, IKBKE, IKBKG, IL1R1, IL1RAP, IL6ST, ILK, INF2, INPPL1, INS, INSR, IPO5, IPO7,
IRAK1, IRAK2, IRAK3, IRAK4, IRS1, IRS2, IRX5, ITCH, ITGA2, ITGA5, ITGA6, ITGAV, ITGB1, ITGB3, ITGB4, ITK, ITLN1, ITSN1, ITSN2, JAK1, JAK2, JMY, JUN, JUP, KALRN,
KANK1, KAT2B, KATNB1, KDR, KHDRBS1, KIDINS220, KIF23, KIF5B, KIFC3, KIT, KLF2, KLHL20, KPNA1, KPNA4, KPNA6, KPNB1, KRAS, KRCC1, KRIT1, KRT14, KRT18, KSR1, KSR2, LAMA1, LAMB3,
LAMC1, LAMC2, LATS1, LATS2, LCA5, LIM2, LIMA1, LIMK1, LIMK2, LIN7C, LLGL1, LLGL2, LMAN1, LMNA, LMTK2, LRP12, LRRK2, LYN, LYST, M6PR, MAGED2, MAK, MAP1LC3A, MAP1LC3B, MAP2K1,
MAP2K2, MAP2K3, MAP2K4, MAP2K5, MAP2K6, MAP2K7, MAP3K1, MAP3K10, MAP3K11, MAP3K12, MAP3K13, MAP3K14, MAP3K19, MAP3K2, MAP3K20, MAP3K21, MAP3K3, MAP3K4, MAP3K5, MAP3K6, MAP3K7, MAP3K8, MAP3K9, MAP4K1, MAP4K2,
MAP4K3, MAP4K4, MAP4K5, MAP7, MAPK1, MAPK11, MAPK14, MAPK15, MAPK3, MAPK4, MAPK6, MAPK8, MAPK8IP1, MAPK8IP3, MAPK9, MAPKAPK2, MAPKAPK3, MAPKAPK5, MAPRE1, MARK2, MARK3, MARK4, MAST1, MAST2, MAST3,
MAST4, MASTL, MATK, MATR3, MAX, MBP, MCL1, MCM3AP, MDM2, MED1, MELK, MERTK, MET, MFN1, MFN2, MIB1, MINK1, MKNK1, MKNK2, MMP14, MMS19, MNAT1, MOK, MOS, MPZ,
MSH2, MSH6, MSN, MTOR, MTPN, MYD88, MYH10, MYH2, MYH9, MYLK, MYLK2, MYO10, MYO7A, MYOF, NAPG, NBEA, NCBP2, NCF1, NCK1, NCK2, NDC80, NDE1, NDFIP2, NEBL, NECTIN1,
NECTIN3, NEDD1, NEDD4, NEDD4L, NEDD9, NEK1, NEK11, NEK2, NEK3, NEK4, NEK6, NEK7, NEK9, NF1, NF2, NFKB1, NFKBIA, NFKBIB, NFKBIE, NFKBIL1, NFKBIZ, NFYC, NIM1K, NIPBL, NIPSNAP1,
NIPSNAP2, NKTR, NLGN2, NLGN4X, NLK, NONO, NOP58, NOTCH1, NOTCH2, NOTCH3, NOTCH4, NPHP1, NPLOC4, NPM1, NR0B1, NR2E3, NRAS, NRBP1, NRBP2, NRL, NSMAF, NTRK1, NTRK3, NUAK1, NUAK2,
NUB1, NUCLEOLIN, NUDC, NUMB, NUMBL, NUP205, NUP43, NUSAP1, OGA, OLFM3, OOEP, OPA1, OSBPL1A, OTUD4, OTUD6B, OXSR1, P2RX7, P2RY2, P4HA1, PABPC1, PABPN1, PAFAH1B1, PAICS, PAK1, PAK2,
PAK3, PAK4, PAK5, PAK6, PAN2, PARD3, PARD6A, PARD6B, PARD6G, PARP1, PBK, PCNA, PCSK1, PDCD10, PDCD6IP, PDGFRA, PDGFRB, PDIK1L, PDLIM5, PDPK1, PDPK2P, PEA15, PEAK1, PEBP1, PEX1,
PEX13, PEX16, PEX26, PEX3, PEX5, PEX7, PGGT1B, PHIP, PHKG2, PICALM, PIK3C2A, PIK3CA, PIK3R1, PIK3R2, PIK3R3, PIK3R4, PIM1, PIM2, PIM3, PINK1, PKDCC, PKIA, PKIG, PKM, PKMYT1,
PKN1, PKN2, PKN3, PKNOX1, PLAA, PLD1, PLEC, PLEKHA1, PLEKHA7, PLK1, PLK2, PLK3, PLK4, PLS3, PLSCR1, PLSCR2, PLSCR3, PLSCR4, PML, PNCK, PNMA1, POM121, POMK, POU2F1, PPARG,
PPARGC1A, PPARGC1B, PPAT, PPBP, PPM1A, PPM1B, PPP1R12A, PPP1R12B, PPP1R13B, PPP1R16A, PPP1R2, PPP2CA, PPP2CB, PPWD1, PRDX1, PRICKLE2, PRKAA1, PRKAA2, PRKACA, PRKACB, PRKACG, PRKAG1, PRKAG2, PRKAR1A, PRKAR1B,
PRKAR2A, PRKAR2B, PRKCA, PRKCB, PRKCD, PRKCE, PRKCG, PRKCH, PRKCI, PRKCQ, PRKCZ, PRKD1, PRKD2, PRKD3, PRKDC, PRKG1, PRKG2, PRKN, PRKX, PRP4K, PSEN1, PSKH1, PSKH2, PSMD1, PSMD10,
PSMD4, PSME3, PTBP3, PTEN, PTK2, PTK2B, PTK6, PTK7, PTPN1, PTPN11, PTPN2, PTPRA, PTPRF, PTPRG, PTPRK, PTPRN, PXK, PXN, PYGO2, RAB10, RAB11A, RAB12, RAB14, RAB18, RAB1A,
RAB21, RAB22A, RAB27A, RAB2A, RAB31, RAB3A, RAB4A, RAB5A, RAB5B, RAB5C, RAB6A, RAB6B, RAB8A, RAB8B, RAB9B, RAC1, RAC2, RAC3, RAD23B, RAF1, RAI14, RALA, RAN, RANBP2, RAP2A,
RAPGEF2, RARA, RARG, RASA1, RASSF8, RASSF9, RB1CC1, RBBP4, RBBP5, RBBP7, RBCK1, RBM14, RBM18, RBM22, RBMX, RBPJ, RBPMS, RDX, RELA, RET, RHOA, RHOB, RHOF, RHOJ, RHOQ,
RHOT1, RICTOR, RIN2, RIN3, RIOK1, RIOK2, RIOK3, RIPK1, RIPK2, RIPK3, RND1, RND3, RNF14, RNF2, ROCK1, ROCK2, ROR1, ROR2, RPE65, RPGRIP1, RPGRIP1L, RPL24, RPS6KA1, RPS6KA2, RPS6KA3,
RPS6KA4, RPS6KA5, RPS6KA6, RPS6KB1, RPS6KB2, RPS6KC1, RPS6KL1, RSF1, RSKR, RSL1D1, RTN4, RTP3, RTP4, RXRA, RYK, S100A9, SAR1A, SAR1B, SCAMP1, SCAP, SCRIB, SCYL1, SCYL2, SCYL3, SDCBP,
SEC13, SEC23A, SEC23IP, SEC24A, SEC31A, SEC61A1, SEC62, SEC63, SEH1L, SENP2, SEPTIN2, SERBP1, SERP1, SFN, SFPQ, SFRP5, SGK1, SGK3, SH2B2, SH3BP4, SH3D19, SH3GL1, SH3GL2, SH3GLB1, SH3KBP1,
SHC1, SHH, SHROOM2, SIK1, SIK2, SIK3, SIN3A, SIRT1, SKIC8, SKIL, SLC17A5, SLC25A24, SLC25A36, SLC2A4, SLC35A1, SLC35A3, SLC35A5, SLC35B4, SLC35D1, SLC35D2, SLC37A3, SLC60A2, SLF1, SLK, SLX4,
SMAD1, SMAD2, SMAD3, SMAD4, SMAD7, SMARCC1, SMARCD1, SMARCD2, SMARCD3, SMG1, SMG5, SMU1, SMURF1, SNAP91, SNCA, SNRK, SNX1, SNX17, SNX2, SNX27, SNX4, SNX6, SOCS1, SOCS2, SOCS3,
SOCS7, SOD1, SON, SORBS1, SORBS3, SORT1, SOX2, SP1, SP100, SP3, SPAST, SPDL1, SPEG, SPHK1, SPRY2, SPTAN1, SPTB, SPTBN1, SQSTM1, SRC, SRF, SRP14, SRP19, SRP54, SRP72,
SRP9, SRPK1, SRPK2, SRPRA, SRPRB, SRSF1, SRSF10, SSB, SSR1, SSR2, SSR3, STAM, STAM2, STAMBP, STAT1, STAT3, STAT5A, STAT5B, STAT6, STK11, STK16, STK17A, STK17B, STK24, STK25,
STK26, STK3, STK31, STK32A, STK32B, STK32C, STK33, STK35, STK36, STK38, STK38L, STK39, STK4, STK40, STRADA, STRADB, STRAP, STRN, STRN3, STRN4, STUB1, STX12, STX16, STX18, STX3,
STX4, STX5, STX6, STX7, STXBP4, STXBP5L, STYK1, SUMO1, SUMO2, SUMO4, SYK, SYNCRIP, SYNE4, SYNJ1, SYNRG, SYT7, TAB2, TAF1, TAF5, TAF9, TANC1, TANC2, TAOK1, TAOK2, TAOK3,
TARDBP, TBC1D31, TBCE, TBCK, TBK1, TBL1X, TBL1XR1, TERF1, TERF2, TESK2, TEX14, TGFB1, TGFB2, TGFB3, TGFBR1, TGFBR2, TH, THOC3, THY1, TIA1, TIAL1, TIAM1, TIMM10, TIMM10B, TIMM8A,
TIMM8B, TIMM9, TJP1, TLE5, TLK1, TLK2, TLN1, TLN2, TMEM17, TMEM208, TMX1, TNF, TNFAIP1, TNFRSF11A, TNIK, TNK2, TNKS, TNKS2, TNNI3K, TNPO1, TONSL, TOP2B, TOR1AIP1, TP53, TP53BP2,
TP53RK, TPR, TRAF6, TRAFD1, TRAM1, TRAPPC13, TRAPPC4, TRIB1, TRIB2, TRIB3, TRIM28, TRIM72, TRIOBP, TRPC1, TRPM7, TRPV4, TSC1, TSC2, TSC22D1, TSSK1B, TSSK2, TSSK3, TSSK4, TSSK6, TTBK1,
TTBK2, TTK, TTR, TULP1, TWSG1, TXN, U2SURP, UACA, UBC, UBD, UBE2B, UBE2D2, UBE2D3, UBE2G1, UBE2I, UBE2K, UBE2L3, UBE2N, UBE2Q2, UBE2V2, UBE3A, UBTD2, UBXN4, UHMK1, ULK1,
ULK2, ULK3, ULK4, USF1, USH1G, USO1, USP1, USP14, USP20, USP21, USP33, USP38, USP39, USP47, USP5, USP7, USP9X, VAMP7, VAPA, VAPB, VAV1, VAV3, VAX2, VCL, VCP,
VCPIP1, VEGFA, VHL, VLDLR, VPS33B, VRK1, VRK2, VSX1, VSX2, VTI1A, WAS, WASF1, WASL, WDR1, WDR11, WDR12, WDR20, WDR3, WDR33, WDR47, WDR48, WDR5, WDR5B, WDR70, WDTC1,
WEE1, WIPI1, WNK1, WNK2, WNK3, WNK4, WNT4, WWP2, XIAP, XPO1, XRCC5, XYLT1, YES1, YOD1, YWHAB, YWHAE, YWHAG, YWHAH, YWHAQ, YWHAZ, YY1, ZDHHC13, ZDHHC17, ZEB1, ZFYVE16,
ZFYVE9, ZNF609, ZW10
